allantois development (GO:1905069)
Rattus norvegicus, miEAA, GO Annotations indirect mature

microRNAs (1):
rno-miR-30b-5p
